Disease: muscular atrophy
Species: Mus musculus
Database: Alliance of Genome Resources disease annotations
Description: Derangement in size and number of muscle fibers occurring with aging, reduction in blood supply, or following immobilization, prolonged weightlessness, malnutrition, and particularly in denervation.
Identifier: DOID:767
Synonyms: amyotrophia; muscle atrophies; Muscle Atrophy; muscle wasting; Muscular Atrophies; Neurogenic Muscular Atrophies
Parent terms: is a myopathy; is a Neuromuscular Manifestations; is a Atrophy
Child terms with annotated genes: Allan-Herndon-Dudley syndrome (1); lethal congenital contracture syndrome 3 (1); Wieacker-Wolff syndrome (1); Miyoshi muscular dystrophy (2)
Evidence codes: IEA electronic annotation

Associated genes (52):
- Sgca (sarcoglycan, alpha (dystrophin-associated glycoprotein)): marker via orthology, IEA based on Sgca (Rno)
- Foxo4 (forkhead box O4): marker via orthology, IEA based on Foxo4 (Rno)
- Ak1 (adenylate kinase 1): marker via orthology, IEA based on Ak1 (Rno)
- Bcl2 (B cell leukemia/lymphoma 2): marker via orthology, IEA based on Bcl2 (Rno)
- Fabp4 (fatty acid binding protein 4, adipocyte): marker via orthology, IEA based on Fabp4 (Rno)
- Opa1 (OPA1, mitochondrial dynamin like GTPase): marker via orthology, IEA based on Opa1 (Rno)
- Serpine1 (serine (or cysteine) peptidase inhibitor, clade E, member 1): marker via orthology, IEA based on Serpine1 (Rno)
- Ikbkb (inhibitor of kappaB kinase beta): implicated via orthology, IEA based on Ikbkb (Rno)
- Kras (Kras proto-oncogene, GTPase): marker via orthology, IEA based on Kras (Rno)
- Il6 (interleukin 6): marker via orthology, IEA based on IL6 (Hsa)
- Mstn (myostatin): marker via orthology, IEA based on Mstn (Rno)
- Ghr (growth hormone receptor): marker via orthology, IEA based on Ghr (Rno)
- Aifm1 (apoptosis-inducing factor, mitochondrion-associated 1): marker via orthology, IEA based on Aifm1 (Rno)
- Fis1 (fission, mitochondrial 1): marker via orthology, IEA based on Fis1 (Rno)
- Homer2 (homer scaffolding protein 2): marker via orthology, IEA based on Homer2 (Rno)
- Atp5f1a (ATP synthase F1 subunit alpha): marker via orthology, IEA based on Atp5f1a (Rno)
- Nfkbia (nuclear factor of kappa light polypeptide gene enhancer in B cells inhibitor, alpha): marker via orthology, IEA based on Nfkbia (Rno)
- Col1a2 (collagen, type I, alpha 2): marker via orthology, IEA based on Col1a2 (Rno)
- Ctsl (cathepsin L): marker via orthology, IEA based on Ctsl (Rno)
- Nr3c1 (nuclear receptor subfamily 3, group C, member 1): marker via orthology, IEA based on Nr3c1 (Rno)
- Hfe (homeostatic iron regulator): implicated via orthology, IEA based on HFE (Hsa)
- Crhr2 (corticotropin releasing hormone receptor 2): implicated via orthology, IEA based on Crhr2 (Rno)
- Rps6kb1 (ribosomal protein S6 kinase B1): marker via orthology, IEA based on Rps6kb1 (Rno)
- Eif2b5 (eukaryotic translation initiation factor 2B, subunit 5 epsilon): implicated via orthology, IEA based on Eif2b5 (Rno)
- Igf1 (insulin-like growth factor 1): marker via orthology, IEA based on IGF1 (Hsa)
- Tomm20 (translocase of outer mitochondrial membrane 20): marker via orthology, IEA based on Tomm20 (Rno)
- Apaf1 (apoptotic peptidase activating factor 1): marker via orthology, IEA based on Apaf1 (Rno)
- Chuk (conserved helix-loop-helix ubiquitous kinase): implicated via orthology, IEA based on Chuk (Rno)
- Dmd (dystrophin, muscular dystrophy): marker via orthology, IEA based on Dmd (Rno)
- Cebpb (CCAAT/enhancer binding protein beta): marker via orthology, IEA based on CEBPB (Hsa)
- Cast (calpastatin): marker via orthology, IEA based on Cast (Rno)
- Ar (androgen receptor): implicated via orthology, IEA based on Ar (Rno)
- Tfrc (transferrin receptor): marker via orthology, IEA based on Tfrc (Rno)
- Relb (Relb proto-oncogene, NFKB subunit): implicated via orthology, IEA based on Relb (Rno)
- Ccng1 (cyclin G1): marker via orthology, IEA based on Ccng1 (Rno)
- Mfn2 (mitofusin 2): marker via orthology, IEA based on Mfn2 (Rno)
- Tgif1 (TGFB-induced factor homeobox 1): marker via orthology, IEA based on Tgif1 (Rno)
- Fbxo32 (F-box protein 32): implicated via orthology, IEA based on Fbxo32 (Rno)
- Mtor (mechanistic target of rapamycin kinase): implicated via orthology, IEA based on Mtor (Rno)
- Nedd4 (neural precursor cell expressed, developmentally down-regulated 4): marker via orthology, IEA based on Nedd4 (Rno)
- Hsp90ab1 (heat shock protein 90 alpha (cytosolic), class B member 1): marker via orthology, IEA based on Hsp90ab1 (Rno)
- Trim63 (tripartite motif-containing 63): marker via orthology, IEA based on Trim63 (Rno)
- Eif2s1 (eukaryotic translation initiation factor 2, subunit 1 alpha): marker via orthology, IEA based on Eif2s1 (Rno)
- Bax (BCL2-associated X protein): marker via orthology, IEA based on Bax (Rno)
- Timm23 (translocase of inner mitochondrial membrane 23): marker via orthology, IEA based on Timm23 (Rno)
- Endog (endonuclease G): marker via orthology, IEA based on Endog (Rno)
- Cfl1 (cofilin 1, non-muscle): marker via orthology, IEA based on Cfl1 (Rno)
- Hsf1 (heat shock factor 1): implicated via orthology, IEA based on Hsf1 (Rno)
- Dag1 (dystroglycan 1): marker via orthology, IEA based on Dag1 (Rno)
- Mtmr4 (myotubularin related protein 4): marker via orthology, IEA based on Mtmr4 (Rno)
- Cav1 (caveolin 1, caveolae protein): implicated via orthology, IEA based on CAV1 (Hsa)
- Ppargc1a (peroxisome proliferative activated receptor, gamma, coactivator 1 alpha): marker via orthology, IEA based on Ppargc1a (Rno)

Further genes annotated to more specific terms (5):
- Ano5 (anoctamin 5)
- Dysf (dysferlin)
- Pip5k1c (phosphatidylinositol-4-phosphate 5-kinase, type 1 gamma)
- Slc16a2 (solute carrier family 16 (monocarboxylic acid transporters), member 2)
- Zc4h2 (zinc finger, C4H2 domain containing)
